Organism: Homo sapiens
Source: Alliance of Genome Resources disease annotations
Evidence codes: IAGP association of genotype and phenotype; IEA electronic annotation

Associated genes (1):
- RAB39B (RAB39B, member RAS oncogene family): implicated, IAGP | implicated via orthology, IEA based on Rab39b (Mmu)

Disease: non-syndromic X-linked intellectual disability 72
A non-syndromic X-linked intellectual disability that has material basis in hemizygous mutation in the RAB39B gene on chromosome Xq28.
Identifier: DOID:0112059
Synonyms: INTELLECTUAL DISABILITY, X-LINKED 72; MRX72; XLID72; X-linked intellectual developmental disorder 72; X-linked mental retardation 72
Parent terms: is a non-syndromic X-linked intellectual disability; is a X-linked recessive disease
